PMC1375233__F5
Homo sapiens, Harmonizome dataset PFOCR Pathway Figure Associations 2024

Two signaling pathways of TLR in myeloid DCs (Pathway Figure Optical Character Recognition, )

Study: PMC1375233
Link: https://pfocr.wikipathways.org/figures/PMC1375233__F5.html
Set type: pathway
Association: protein-pathway associations extracted from figures in published literature
Measurement: association by literature curation

Genes (12):
- CD14 (CD14 molecule)
- IRAK1 (interleukin 1 receptor associated kinase 1)
- IRAK4 (interleukin 1 receptor associated kinase 4)
- IRF3 (interferon regulatory factor 3)
- MAL (mal, T cell differentiation protein (MAL blood group))
- MYD88 (MYD88 innate immune signal transduction adaptor)
- TAB1 (TGF-beta activated kinase 1 (MAP3K7) binding protein 1)
- TAB2 (TGF-beta activated kinase 1 (MAP3K7) binding protein 2)
- TLR2 (toll like receptor 2)
- TLR3 (toll like receptor 3)
- TLR4 (toll like receptor 4)
- TRAF6 (TNF receptor associated factor 6)
